# Zona glomerulosa cell, Adrenal gland

Organism: Mus musculus
Source: CellMarker 2.0
Tissue: Adrenal gland
Condition: normal

Marker genes (3):
- Agtr1b (angiotensin II receptor, type 1b): experiment (PMID 34493726)
- Dab2 (disabled 2, mitogen-responsive phosphoprotein): experiment (PMID 34493726)
- Cyp11b2 (cytochrome P450, family 11, subfamily b, polypeptide 2): experiment (PMID 34493726)

Papers: Single-nuclei transcriptomes from human adrenal gland reveal distinct cellular identities of low and high-risk neuroblastoma tumors. Nature communications 2021 (PMID 34493726)
